# FAM217B

Organism: Homo sapiens
Source: miEAA, miRTarBase mature

microRNAs (88):
hsa-miR-3652 hsa-miR-154-3p hsa-miR-4480 hsa-miR-2355-5p hsa-miR-6823-5p hsa-miR-3650 hsa-miR-2392 hsa-miR-4712-5p hsa-miR-4427 hsa-miR-216a-3p hsa-miR-2053 hsa-miR-27b-3p hsa-miR-122-5p hsa-miR-4668-3p hsa-miR-1266-5p hsa-miR-183-5p hsa-miR-144-3p hsa-miR-3153 hsa-miR-766-3p hsa-miR-548m hsa-miR-4518 hsa-miR-3135b hsa-miR-3686 hsa-miR-6873-5p hsa-miR-3666
hsa-miR-744-3p hsa-miR-498-5p hsa-miR-515-5p hsa-miR-513a-5p hsa-miR-6515-3p hsa-miR-501-5p hsa-miR-770-5p hsa-miR-4650-3p hsa-miR-8071 hsa-miR-186-3p hsa-miR-5197-5p hsa-miR-3163 hsa-miR-4728-3p hsa-miR-21-5p hsa-miR-27a-3p hsa-miR-564 hsa-miR-5571-5p hsa-miR-4778-5p hsa-miR-1305 hsa-miR-1265 hsa-miR-8057 hsa-miR-4295 hsa-miR-4423-5p hsa-miR-454-3p hsa-miR-4790-3p
hsa-miR-4753-3p hsa-miR-6755-5p hsa-miR-504-3p hsa-miR-218-5p hsa-miR-6501-5p hsa-miR-4284 hsa-miR-4282 hsa-miR-5584-5p hsa-miR-128-3p hsa-miR-510-5p hsa-miR-4430 hsa-miR-636 hsa-miR-629-3p hsa-miR-3138 hsa-miR-1193 hsa-miR-24-3p hsa-miR-16-1-3p hsa-miR-3646 hsa-miR-487a-3p hsa-miR-6739-5p hsa-miR-144-5p hsa-miR-3681-3p hsa-miR-3925-3p hsa-miR-301b-3p hsa-miR-130b-3p
hsa-miR-101-3p hsa-miR-186-5p hsa-miR-130a-3p hsa-miR-1236-3p hsa-miR-3132 hsa-miR-6733-5p hsa-miR-197-5p hsa-miR-6809-3p hsa-miR-486-5p hsa-miR-519e-5p hsa-miR-301a-3p hsa-miR-1252-5p hsa-miR-569
